TAZ
Homo sapiens, Enrichr library BioPlex 2017

Set type: proteins that physically interact with the named protein or belong to its complex
Resource: http://bioplex.hms.harvard.edu/

Genes (65):
ADAM11, ANKRD46, ARSK, B3GALNT2, BMP7, BMP8B, CA11, CACNA2D1, CD109, CERCAM, CNTNAP3, COL18A1, DPEP2, EDEM2, FRAS1, GALNS, GALNT18, GPC3, H6PD, HAPLN3, HSPD1, HYAL2, IDS, ITGA7, ITGA8,
ITGAV, LAMA3, LAMP2, LARGE2, LIPH, LMLN, LOXL2, LRP1B, LRP5, LRP6, MAN2A2, MANBA, MBTPS1, MICA, NAGA, NAGLU, NDST1, NID1, NID2, NIT1, NPTX1, NRP2, PAM, PLAUR, PLTP,
PLXNA2, POFUT4, POGLUT1, POGLUT2, SMOC1, SUMF1, TBC1D9B, TMEM131, TMEM132A, TMEM25, TOR3A, TXNDC15, TXNDC16, VWDE, XYLT2
